Organism: Mus musculus
Source: Alliance of Genome Resources curated wild-type expression
Aspect: anatomical structure

Genes expressed here (1):
- Gprin1 (G protein-regulated inducer of neurite outgrowth 1): (TS28, RNA in situ) PMID:18729205

Structure: accessory olfactory bulb external plexiform layer
Identifier: EMAPA:35107
Parent terms: part of accessory olfactory bulb
